Relations of Homo sapiens LRWD1 in curated interaction databases, through Pathway Commons

LRWD1 interacts with ACTC1 (BioGRID) [PMID 30890647]; ADD1 (IntAct/BioGRID) [PMID 26496610]; AKAP8 (BioGRID) [PMID 31160578]; ALKBH4 (BioGRID) [PMID 33961781]; BAG2 (BioGRID) [PMID 33961781]; BRD3 (BioGRID) [PMID 30554943]; BRD4 (BioGRID) [PMID 30554943]; CARTPT (BioGRID) [PMID 33961781]; CBX1 (IntAct/BioGRID) [PMID 26496610]; CBX3 (BioGRID) [PMID 34079125]; CC2D1A (BioGRID) [PMID 26344197]; CCNA2 (BioGRID) [PMID 31160578]; CDC5L (IntAct/BioGRID) [PMID 20467437]; CDC6 (BioGRID) [PMID 31160578]; CDK1 (BioGRID) [PMID 31160578]; CDK2 (BioGRID) [PMID 31160578]; CIC (BioGRID) [PMID 29844126]; CIT (BioGRID) [PMID 31586073]; CRTAC1 (BioGRID) [PMID 33961781]; CUL1 (BioGRID) [PMID 31160578, 34237211]; CUL4A (BioGRID) [PMID 22935713]; CUL7 (BioGRID) [PMID 24711643]; DDA1 (BioGRID) [PMID 37689310]; DDB1 (BioGRID) [PMID 22935713]; DDX23 (BioGRID) [PMID 34079125].
LRWD1 interacts with DHX8 (BioGRID) [PMID 34079125]; DNAJA2 (BioGRID) [PMID 33961781]; DNAJC7 (IntAct/BioGRID) [PMID 28514442, 33961781]; EGFR (BioGRID) [PMID 24797263]; EHMT1 (BioGRID) [PMID 31160578]; EHMT2 (BioGRID) [PMID 31160578]; EMD (BioGRID) [PMID 34079125]; ENG (IntAct/BioGRID) [PMID 31540324]; ESR1 (IntAct/BioGRID) [PMID 31527615]; ESR2 (BioGRID) [PMID 29509190]; EZH2 (BioGRID) [PMID 27634302]; FBXO32 (BioGRID) [PMID 33462405]; FEM1A (BioGRID) [PMID 33961781]; FOXB1 (IntAct/BioGRID) [PMID 25609649]; FOXE1 (IntAct/BioGRID) [PMID 25609649]; FOXG1 (IntAct/BioGRID) [PMID 25609649]; FOXM1 (IntAct/BioGRID) [PMID 25609649]; FOXQ1 (IntAct/BioGRID) [PMID 25609649]; FOXS1 (IntAct/BioGRID) [PMID 25609649]; FXR1 (BioGRID) [PMID 24778252, 31160578]; GGH (BioGRID) [PMID 26186194]; GMNN (BioGRID) [PMID 31160578]; H2AC4 (BioGRID) [PMID 27248496]; H2AC8 (BioGRID) [PMID 27248496]; H2BC10 (BioGRID) [PMID 34079125].
LRWD1 interacts with H2BC21 (BioGRID) [PMID 35271311]; H2BC4 (BioGRID) [PMID 34079125]; H2BC6 (BioGRID) [PMID 34079125]; H2BC7 (BioGRID) [PMID 34079125]; H2BC8 (BioGRID) [PMID 34079125]; H3-3A (BioGRID) [PMID 36089195]; H3-3B (BioGRID) [PMID 36089195]; H3-4 (BioGRID) [PMID 20850016]; H3C1 (IntAct/BioGRID) [PMID 29568061, 36089195]; H3C10 (IntAct/BioGRID) [PMID 29568061, 36089195]; H3C11 (IntAct/BioGRID) [PMID 29568061, 36089195]; H3C12 (IntAct/BioGRID) [PMID 29568061, 36089195]; H3C2 (IntAct/BioGRID) [PMID 29568061, 36089195]; H3C3 (IntAct/BioGRID) [PMID 29568061, 36089195]; H3C4 (IntAct/BioGRID) [PMID 29568061, 36089195]; H3C6 (IntAct/BioGRID) [PMID 29568061, 36089195]; H3C7 (IntAct/BioGRID) [PMID 29568061, 36089195]; H3C8 (IntAct/BioGRID) [PMID 29568061, 36089195]; H4C1 (BioGRID) [PMID 20850016, 27248496, 30804502]; H4C11 (BioGRID) [PMID 20850016, 27248496, 30804502]; H4C12 (BioGRID) [PMID 20850016, 27248496, 30804502]; H4C13 (BioGRID) [PMID 20850016, 27248496, 30804502]; H4C14 (BioGRID) [PMID 20850016, 27248496, 30804502]; H4C15 (BioGRID) [PMID 20850016, 27248496, 30804502]; H4C16 (BioGRID) [PMID 20850016, 27248496, 30804502].
LRWD1 interacts with H4C2 (BioGRID) [PMID 20850016, 27248496, 30804502]; H4C3 (BioGRID) [PMID 20850016, 27248496, 30804502]; H4C4 (BioGRID) [PMID 20850016, 27248496, 30804502]; H4C5 (BioGRID) [PMID 20850016, 27248496, 30804502]; H4C6 (BioGRID) [PMID 20850016, 27248496, 30804502]; H4C8 (BioGRID) [PMID 20850016, 27248496, 30804502]; H4C9 (BioGRID) [PMID 20850016, 27248496, 30804502]; HNRNPM (BioGRID) [PMID 31160578]; IRF3 (BioGRID) [PMID 33961781]; LCOR (IntAct/BioGRID) [PMID 26496610]; LMNA (BioGRID) [PMID 34079125]; LYPD4 (IntAct/BioGRID) [PMID 28514442, 33961781]; MPHOSPH8 (IntAct/BioGRID) [PMID 26496610]; MYC (BioGRID) [PMID 29467282]; MZT2A (IntAct/BioGRID) [PMID 26496610]; NFATC1 (BioGRID) [PMID 25609649]; NLE1 (BioGRID) [PMID 37689310]; NTRK1 (BioGRID) [PMID 25921289]; NUDC (IntAct) [PMID 25036637]; NUMA1 (BioGRID) [PMID 31160578]; NUPR1 (BioGRID) [PMID 32780723]; OBI1 (BioGRID) [PMID 31160578]; ORC1 (IntAct/BioGRID) [PMID 26496610, 31160578]; ORC2 (IntAct/BioGRID) [PMID 20850016, 22935713, 22939629, 26344197, 26496610, 31160578 and 2 more]; ORC3 (IntAct/BioGRID) [PMID 22939629, 26496610, 31160578, 35831314].
LRWD1 interacts with ORC4 (IntAct/BioGRID) [PMID 26496610, 31160578, 35831314]; ORC5 (IntAct/BioGRID) [PMID 22939629, 26496610, 31160578, 35831314]; ORC6 (IntAct/BioGRID) [PMID 26186194, 28514442, 33961781]; PLEKHA4 (BioGRID) [PMID 31091453]; PLOD1 (BioGRID) [PMID 35831314]; PRMT5 (BioGRID) [PMID 31160578]; PRR3 (IntAct/BioGRID) [PMID 26496610]; RFWD3 (BioGRID) [PMID 33044890]; RIF1 (BioGRID) [PMID 31160578]; RNF126 (IntAct/BioGRID) [PMID 26186194, 28514442, 33961781]; RPGR (IntAct/BioGRID) [PMID 28514442, 33961781]; RUNX1 (BioGRID) [PMID 28533407]; SARS2 (BioGRID) [PMID 33961781]; SKP2 (BioGRID) [PMID 31160578, 34237211]; SNW1 (IntAct/BioGRID) [PMID 20467437]; STAU1 (BioGRID) [PMID 36232890]; STN1 (IntAct/BioGRID) [PMID 26186194, 28514442, 33961781]; SUGT1 (IntAct) [PMID 25036637]; TAX1BP1 (BioGRID) [PMID 33545068]; TEAD2 (IntAct/BioGRID) [PMID 25609649]; THBS3 (BioGRID) [PMID 26186194]; TIPARP (BioGRID) [PMID 35439318]; TOP3B (BioGRID) [PMID 35748872]; TP53 (BioGRID) [PMID 32807901]; TRIM28 (BioGRID) [PMID 29955894].
LRWD1 interacts with TRIM29 (BioGRID) [PMID 31160578]; TRIM67 (BioGRID) [PMID 36215168]; TSC22D4 (BioGRID) [PMID 26186194, 33961781]; TUBG1 (IntAct/BioGRID) [PMID 26496610]; TUBGCP2 (IntAct/BioGRID) [PMID 26496610]; TUBGCP3 (IntAct/BioGRID) [PMID 26496610]; TUBGCP6 (IntAct/BioGRID) [PMID 26496610]; UBC (BioGRID) [PMID 31160578]; WIZ (BioGRID) [PMID 31160578]; XRCC5 (BioGRID) [PMID 31160578]; XRCC6 (BioGRID) [PMID 31160578]; ZNF644 (BioGRID) [PMID 31160578]; ZRANB1 (BioGRID) [PMID 35944360].